# GTPase regulator activity

Organism: Macaca mulatta
Source: Gene Ontology annotations
Aspect: molecular function
Further genes annotated only to more specific terms: 437
Evidence codes: IBA biological aspect of ancestor; IEA electronic annotation

Binds to and modulates the activity of a GTPase.

Genes annotated directly (1):
- AAMP (angio associated migratory cell protein): enables, IBA

Genes annotated directly: enables, IEA (16):
- ARHGDIG (Rho GDP dissociation inhibitor gamma)
- GPSM1 (G protein signaling modulator 1)
- GPSM2 (G protein signaling modulator 2)
- GPSM3 (G protein signaling modulator 3)
- HMGCR (3-hydroxy-3-methylglutaryl-CoA reductase)
- KRIT1 (KRIT1 ankyrin repeat containing)
- PCP2 (Purkinje cell protein 2)
- RALGDS (ral guanine nucleotide dissociation stimulator)
- RAP1GAP (RAP1 GTPase activating protein)
- RASGRP1 (RAS guanyl releasing protein 1)
- RASGRP2 (RAS guanyl releasing protein 2)
- RASGRP3 (RAS guanyl releasing protein 3)
- RASGRP4 (RAS guanyl releasing protein 4)
- RGS12 (regulator of G protein signaling 12)
- RGS14 (regulator of G protein signaling 14)
- SYDE1 (synapse defective Rho GTPase homolog 1)

Identifier: GO:0030695
Parent terms: is a nucleoside-triphosphatase regulator activity
Child terms with annotated genes: guanyl-nucleotide exchange factor activity (220); guanyl-nucleotide exchange factor adaptor activity (1); GDP-dissociation inhibitor activity (15); GTPase inhibitor activity (6); GTPase activator activity (246)
